Relations of Homo sapiens SLC1A2 in curated interaction databases, through Pathway Commons

SLC1A2 interacts with AJUBA (BioGRID/HPRD) [PMID 11860269]; APBB1 (IntAct) [PMID 24284412]; ATF1 (BIND) [PMID 15806162]; ATF2 (BIND) [PMID 15546613]; BCL3 (BIND) [PMID 15829968]; CHUK (BIND) [PMID 15494311, 15808510]; CREB1 (BIND) [PMID 15806162]; CREBBP (BIND) [PMID 15808510]; CTNNB1 (BIND) [PMID 15592430, 15829968]; E2F1 (BIND) [PMID 11799067, 15574337]; E2F2 (BIND) [PMID 15574337]; E2F3 (BIND) [PMID 15574337]; E2F4 (BIND) [PMID 11799067, 15525513, 15782160]; ELK1 (BIND) [PMID 15806162]; EP300 (BIND) [PMID 15494311]; ERBB2 (BIND) [PMID 15380516]; ERCC3 (BIND) [PMID 15893730]; ESR1 (BIND) [PMID 15808510]; ESX1 (BIND) [PMID 15897875]; GRB2 (IntAct/BioGRID) [PMID 20936779]; GTF2B (BIND) [PMID 15897875]; H3-4 (BIND) [PMID 15494311]; HDAC3 (BIND) [PMID 15494311, 15829968]; HTT (IntAct) [PMID 32814053]; IFI35 (BIND) [PMID 15380516].
SLC1A2 interacts with IKBKB (BIND) [PMID 15494311]; JUN (BIND) [PMID 15546613, 15806162]; KAT5 (BIND) [PMID 15829968]; KLF2 (BIND) [PMID 15735666]; MAP3K1 (BIND) [PMID 15829968]; MAPT (IntAct/BioGRID) [PMID 19527721, 35063084]; MBD1 (BIND) [PMID 14633992]; MBD2 (BIND) [PMID 14633992]; MBD3 (BIND) [PMID 14633992]; MECP2 (BIND) [PMID 14633992]; MED1 (BIND) [PMID 15989967]; MYC (BIND) [PMID 15856024]; MYCN (BIND) [PMID 15660126]; NCOA3 (BIND) [PMID 15808510]; NCOR1 (BIND) [PMID 15829968]; NCOR2 (BIND) [PMID 15494311]; NFKB1 (BIND) [PMID 15494311, 15829968]; ORC2 (BIND) [PMID 15910003]; PIAS2 (BIND) [PMID 15580267]; PML (BioGRID) [PMID 17823119]; POLR2A (BIND) [PMID 15565158, 15808510, 15829968, 15899964]; RB1 (BIND) [PMID 15716956]; RBL2 (BIND) [PMID 15525513]; RELA (BIND) [PMID 15494311, 15652748, 15660126]; RPL17 (BioGRID) [PMID 26344197].
SLC1A2 interacts with RPL23A (BioGRID) [PMID 26344197]; RPL3 (BioGRID) [PMID 26344197]; RPL32 (BioGRID) [PMID 26344197]; RPL38 (BioGRID) [PMID 26344197]; RPL5 (BioGRID) [PMID 26344197]; RUVBL1 (BIND) [PMID 15829968]; RUVBL2 (BIND) [PMID 15829968]; SERPINB13 (BIND) [PMID 15829968]; SLC3A2 (BioGRID) [PMID 34709416]; SP1 (BIND) [PMID 11988536]; SRF (BIND) [PMID 15806162]; TAB2 (BIND) [PMID 15829968]; TAF1 (BIND) [PMID 15899964, 15988478]; TRIM25 (BioGRID) [PMID 29117863]; UBE2D1 (BIND) [PMID 15494311]; XRCC5 (BIND) [PMID 15910003]; YWHAE (BIND) [PMID 15494311]; ZBTB17 (BIND) [PMID 15856024]; ZBTB33 (BIND) [PMID 15543138].